# ULK4 (unc-51 like kinase 4)

Organism: Homo sapiens
Source: KEA3, HIPPIE library
Content: binding partners from HIPPIE

Interacting proteins (5):
- UBE2V1 (ubiquitin conjugating enzyme E2 V1)
- ANKRD40 (ankyrin repeat domain 40)
- APP (amyloid beta precursor protein)
- SULT1A3 (sulfotransferase family 1A member 3)
- YWHAQ (tyrosine 3-monooxygenase/tryptophan 5-monooxygenase activation protein theta)
